Organism: Aspergillus nidulans FGSC A4
Source: Gene Ontology annotations
Aspect: biological process
Evidence codes: IBA biological aspect of ancestor; IEA electronic annotation

Genes annotated directly (1):
- los1: involved in, IBA; IEA

GO term: tRNA re-export from nucleus
The directed movement from the nucleus to the cytoplasm of a tRNA that was previously exported to the cytoplasm and then imported back into the nucleus. The processes of primary tRNA export and secondary export (re-export) can be distinguished because in organisms in which tRNA splicing occurs in the cytoplasm, the export of a mature tRNA must occur by re-export.
Identifier: GO:0071528
Synonyms: tRNA reexport from nucleus
Parent terms: is a tRNA export from nucleus
